GO term: alpha-L-fucosidase activity
Species: Caenorhabditis elegans
Database: Gene Ontology annotations
Description: Catalysis of the reaction: an alpha-L-fucoside + H2O = an alcohol + L-fucose.
Identifier: GO:0004560
Parent terms: is a fucosidase activity
Aspect: molecular function
Evidence codes: IBA biological aspect of ancestor; IEA electronic annotation

Genes annotated directly (1):
- W03G11.3 (Putative alpha-L-fucosidase): enables, IEA; IBA
